Organism: Arabidopsis thaliana
Source: Gene Ontology annotations
Aspect: molecular function
Evidence codes: IDA direct assay

Genes annotated directly (1):
- PBS3 (Auxin-responsive GH3 family protein): enables, IDA PMID:19189963; IDA PMID:22628555

GO term: N-(4-hydroxybenzoyl)-L-glutamate synthetase activity
Catalysis of the reaction: 4-hydroxybenzoate + L-glutamate + ATP = N-(4-hydroxybenzoyl)-L-glutamate + AMP + diphosphate + H+.
Identifier: GO:0052628
Synonyms: 4-hydroxybenzoyl amino acid synthetase activity; 4HBA amino acid synthetase activity; p-hydroxybenzoate amino acid synthetase activity; p-hydroxybenzoyl amino acid synthetase activity
Parent terms: is a acid-amino acid ligase activity
